# adult serotonergic LP3 neuron

Organism: Drosophila melanogaster
Source: Alliance of Genome Resources curated wild-type expression

Serotonergic LP neuron whose cell body is located in a cluster of two cells in the lateral protocerebrum, dorsal to the LP1 cluster.

Genes expressed here (2):
- Trhn (Tryptophan hydroxylase neuronal): (adult stage, in situ reporter) PMID:27936023
- ple (pale): (adult stage, in situ reporter) PMID:27936023

Identifier: FBbt:00047316
Parent terms: is a serotonergic LP neuron; is a adult serotonergic neuron; is a adult CNS neuron
